Gene set: sec24a
Organism: Homo sapiens
Source: Harmonizome dataset GeneRIF Biological Term Annotations
Set type: biological term
Association: gene-biological term associations from literature-supported statements describing functions of genes
Measurement: association by literature curation
SEC24 family member A. The protein encoded by this gene belongs to a family of proteins that are homologous to yeast Sec24. This protein is a component of coat protein II (COPII)-coated vesicles that mediate protein transport from the endoplasmic reticulum. COPII acts in the cytoplasm to promote the transport of secretory, plasma membrane, and vacuolar proteins from the endoplasmic reticulum to the golgi complex. Alternatively spliced transcript variants encoding different isoforms have been found for this gene. [provided by RefSeq, Nov 2011] (NCBI Entrez Gene Database, 10802)

Genes (2):
SEC24A, CFTR
